Curated Gene Ontology annotations of one organism
Evidence codes: ISS sequence or structural similarity

mitochondrial inner membrane (cellular component, GO:0005743)
- MT-CYB (Cytochrome b): located in, ISS

Organism: Hyaena hyaena
